glutaminyl-peptide cyclotransferase activity
Danio rerio, Gene Ontology annotations

Catalysis of the reaction: N-terminal L-glutaminyl-[peptide] = N-terminal 5-oxo-L-prolyl-[peptide] + NH4+.

Identifier: GO:0016603
Parent terms: is a aminoacyltransferase activity; is a catalytic activity, acting on a protein
Aspect: molecular function
Evidence codes: IBA biological aspect of ancestor; IEA electronic annotation

Genes annotated directly (3):
- qpct (glutaminyl-peptide cyclotransferase): enables, IEA; IBA
- qpctla (glutaminyl-peptide cyclotransferase-like a): enables, IEA; IBA
- qpctlb (glutaminyl-peptide cyclotransferase-like b): enables, IEA; IBA
